# spindle microtubule

Organism: Candida parapsilosis CDC317
Source: Gene Ontology annotations
Aspect: cellular component
Evidence codes: IEA electronic annotation

Any microtubule that is part of a mitotic or meiotic spindle; anchored at one spindle pole.

Genes annotated directly: located in, IEA (5):
CST20 SPC19 SPC34 TUB1 TUB2

Further genes annotated to more specific terms (2):
- CPAR2_201100 (uncharacterized protein)
- MAD2 (spindle checkpoint protein)

Identifier: GO:0005876
Parent terms: is a microtubule; part of spindle
Child terms with annotated genes: mitotic spindle microtubule (2)
